glycogen storage disease Ib
Homo sapiens, Alliance of Genome Resources disease annotations

A glycogen storage disease I that has material basis in homozygous or compound heterozygous mutation in the G6PT1 gene (SLC37A4), which encodes glucose-6-phosphate translocase, on chromosome 11q23.

Identifier: DOID:0081330
Synonyms: glucose-6-phosphate transport defect; glycogen storage disease type IB; GSD1B; GSD Ib
Parent terms: is a autosomal recessive disease; is a glycogen storage disease I
Evidence codes: IAGP association of genotype and phenotype; IEA electronic annotation

Associated genes (1):
- SLC37A4 (solute carrier family 37 member 4): implicated via orthology, IEA based on Slc37a4 (Mmu) | implicated, IAGP PMID:9428641; IAGP
